Phenotype: increased muscle weight
Species: Rattus norvegicus
Database: Rat Genome Database, Mammalian Phenotype annotations
Description: greater than average muscle weight
Identifier: MP:0003397
Parent terms: is a abnormal muscle weight
Child terms with annotated genes: increased skeletal muscle weight (1)

Genes whose perturbation gives this phenotype (1):
- Mstn (myostatin): PMID:27289021

Further genes annotated to more specific terms (1):
Pparg
